Disease: gynecomastia
Species: Drosophila melanogaster
Database: Alliance of Genome Resources disease annotations
Description: A disorder of sexual development that is characterized by enlargement or swelling of male breast tissue resulting from elevated male estrogen levels or imbalanced estrogen and testosterone levels.
Identifier: DOID:12698
Synonyms: Adolescent Gynecomastia; Male Breast Enlargement
Parent terms: is a disorder of sexual development; is a breast disease
Child terms with annotated genes: Wilson-Turner syndrome (1); aromatase excess syndrome (3); 17-beta hydroxysteroid dehydrogenase 3 deficiency (2)
Evidence codes: IEA electronic annotation

Associated genes (4):
- CG13284 (uncharacterized protein): implicated via orthology, IEA based on IFA38 (Sce)
- CG31809 (uncharacterized protein): implicated via orthology, IEA based on IFA38 (Sce)
- CG31810 (uncharacterized protein): implicated via orthology, IEA based on IFA38 (Sce)
- spidey (spidey): implicated via orthology, IEA based on IFA38 (Sce)

Further genes annotated to more specific terms (5):
- Cyp4ad1 (Cytochrome P450 4ad1)
- Cyp312a1 (Cytochrome P450 312a1)
- Mfe2 (peroxisomal Multifunctional enzyme type 2)
- CG32075 (uncharacterized protein)
- Cyp4ae1 (Cytochrome P450 4ae1)
